Organism: Homo sapiens
Source: Harmonizome dataset GWASdb SNP-Phenotype Associations
Set type: phenotype
Association: gene-phenotype associations by manual GWAS curation
Measurement: genetic association by data aggregation from genome-wide association and other genetic association studies

Genes (89):
HBB BCL11A UGT1A10 OR51B5 OR51F1 ABO ATP2B4 WWOX NPRL3 OTUD3 OR51B6 RFX3 CDH13 POMGNT2 ZNF804A MCC CDH9 SCAND3 PHEX ST6GALNAC3 PHACTR1 HYKK SGCD CDH26 CACNA2D2
HK2 DDC ATP6V0A4 NR1I2 OR51E2 NLGN4X MAST2 BMPR1A MAP2K5 SEMA5A DIS3L2 IL17RD SLC24A3 MTHFD1L PLXNA4 SYCE3 CNNM1 PRMT8 PLEKHA6 PRKN ARHGEF3 FAM53B SPRED3 NRP1 PLPP3
MED27 PAX8 INTS13 USP43 CIAPIN1 STON2 MAML2 RAD51B SVIL CSMD1 SLC24A2 RNF220 MEIS1 JAKMIP1 MTMR10 KLHL33 HNMT POLR2C TSHZ2 STAC UROC1 CSGALNACT1 C14orf132 HNRNPUL1 LOC643542
OR13D1 CHST11 ACAN GABRG3 LRRTM4 LOC648987 RYR2 ZNF329 HIVEP3 OPCML LOC400927 LINC01587 DCLK1 DEPTOR

Set: anemia due to reduced life span of red cells
A type of anemia related to a reduction in the average life span of red blood cells in the peripheral circulation, which is normally around 120 days. (Human Phenotype Ontology, HP_0011895)
Link: http://jjwanglab.org/gwasdb/gwasdb2/gwasdb2/go_trait/HP:0011895
